# pattern orientation

Organism: Drosophila melanogaster
Source: Gene Ontology annotations
Aspect: biological process
Evidence codes: IMP mutant phenotype

The actions or reactions of an individual in response to the orientation of a visual pattern. This is exemplified by some classes of insects which are able to detect and learn the orientation of a set of stripes and subsequently behaviorally discriminate between horizontal, vertical or 45 degree stripes.

Genes annotated directly (1):
- tay (tay bridge): involved in, IMP PMID:18446784

Identifier: GO:0007633
Synonyms: behavioral response to pattern orientation; behavioural response to pattern orientation
Parent terms: is a visual behavior
